# cysteine and methionine metabolic pathway

Organism: Rattus norvegicus
Source: Rat Genome Database Pathway Ontology annotations
Evidence codes: IEA electronic annotation

Genes annotated directly: IEA from KEGG (35):
- Sds (serine dehydratase)
- Adi1 (acireductone dioxygenase 1)
- Ldhc (lactate dehydrogenase C)
- Dnmt3b (DNA methyltransferase 3 beta)
- Cth (cystathionine gamma-lyase)
- Dnmt1 (DNA methyltransferase 1)
- Got1 (glutamic-oxaloacetic transaminase 1)
- Mri1 (methylthioribose-1-phosphate isomerase 1)
- Ldhal6b (lactate dehydrogenase A-like 6B)
- Got2 (glutamic-oxaloacetic transaminase 2)
- Ahcyl1 (adenosylhomocysteinase-like 1)
- Cdo1 (cysteine dioxygenase type 1)
- Mpst (mercaptopyruvate sulfurtransferase)
- Ldha (lactate dehydrogenase A)
- Dnmt3a (DNA methyltransferase 3 alpha)
- Mat1a (methionine adenosyltransferase 1A)
- Ldhal1 (lactate dehydrogenase A like 1)
- Amd1 (adenosylmethionine decarboxylase 1)
- Mtr (5-methyltetrahydrofolate-homocysteine methyltransferase)
- Trdmt1 (tRNA aspartic acid methyltransferase 1)
- Tat (tyrosine aminotransferase)
- Mat2a (methionine adenosyltransferase 2A)
- Mtap (methylthioadenosine phosphorylase)
- Srm (spermidine synthase)
- Tst (thiosulfate sulfurtransferase)
- Ahcyl2 (adenosylhomocysteinase-like 2)
- Enoph1 (enolase-phosphatase 1)
- Apip (APAF1 interacting protein)
- Dnmt3l (DNA methyltransferase 3 like)
- Ahcy (adenosylhomocysteinase)
- Ldhb (lactate dehydrogenase B)
- Cbs (cystathionine beta synthase)
- Lao1 (L-amino acid oxidase 1)
- Mat2b (methionine adenosyltransferase 2 non-catalytic beta subunit)
- Bhmt (betaine-homocysteine S-methyltransferase)

Identifier: PW:0001078
Parent terms: is a amino acid metabolic pathway (KEGG)
